GO0019957 c c chemokine binding
Homo sapiens, miEAA, miRWalk GO mature

microRNAs (3):
- hsa-miR-21-5p
- hsa-miR-29a-3p
- hsa-miR-346
